Organism: Homo sapiens
Source: Rat Genome Database disease ontology annotations
Evidence codes: EXP inferred from experiment; IAGP association of genotype and phenotype

Genes annotated directly (1):
- AFP (alpha fetoprotein): EXP from CTD; IAGP from ClinVar; IAGP from OMIM; 1 more

Disease: Alpha-Fetoprotein Deficiency
Identifier: DOID:9001493
Synonyms: AFPD
Parent terms: is a inherited metabolic disorder
